Organism: Homo sapiens
Source: Enrichr library DSigDB
Set type: genes related to a drug: targets, kinase assay hits, perturbation signatures and literature links
Resource: http://tanlab.ucdenver.edu/DSigDB/DSigDBv1.0/

Genes (14):
- ABCC3 (ATP binding cassette subfamily C member 3)
- AR (androgen receptor)
- ERBB2 (erb-b2 receptor tyrosine kinase 2)
- ESR1 (estrogen receptor 1)
- FEN1 (flap structure-specific endonuclease 1)
- GLS (glutaminase)
- HTT (huntingtin)
- KMT2A (lysine methyltransferase 2A)
- NR1H4 (nuclear receptor subfamily 1 group H member 4)
- NR3C1 (nuclear receptor subfamily 3 group C member 1)
- POLK (DNA polymerase kappa)
- PPARD (peroxisome proliferator activated receptor delta)
- TDP1 (tyrosyl-DNA phosphodiesterase 1)
- USP1 (ubiquitin specific peptidase 1)

Set: pirarubicin CTD 00001278
